Organism: Homo sapiens
Source: Harmonizome dataset GO Biological Process Annotations 2015
Set type: biological process

Genes (140):
- AAAS (aladin WD repeat nucleoporin)
- AGFG1 (ArfGAP with FG repeats 1)
- AHCTF1 (AT-hook containing transcription factor 1)
- ALKBH5 (alkB homolog 5, RNA demethylase)
- ALYREF (Aly/REF export factor)
- ATXN2 (ataxin 2)
- BUD13 (BUD13 spliceosome associated protein)
- CASC3 (CASC3 exon junction complex subunit)
- CDC40 (cell division cycle 40)
- CHTOP (chromatin target of PRMT1)
- CKAP5 (cytoskeleton associated protein 5)
- CPSF1 (cleavage and polyadenylation specific factor 1)
- CPSF2 (cleavage and polyadenylation specific factor 2)
- CPSF3 (cleavage and polyadenylation specific factor 3)
- DDX19A (DEAD-box helicase 19A)
- DDX19B (DEAD-box helicase 19B)
- DDX25 (DEAD-box helicase 25)
- DDX39A (DExD-box helicase 39A)
- DDX39B (DExD-box helicase 39B)
- DHX38 (DEAH-box helicase 38)
- EIF4A3 (eukaryotic translation initiation factor 4A3)
- EIF4E (eukaryotic translation initiation factor 4E)
- EIF5A (eukaryotic translation initiation factor 5A)
- EIF5A2 (eukaryotic translation initiation factor 5A2)
- EIF5AL1 (eukaryotic translation initiation factor 5A like 1)
- ENY2 (ENY2 transcription and export complex 2 subunit)
- FMR1 (fragile X messenger ribonucleoprotein 1)
- FYTTD1 (forty-two-three domain containing 1)
- G3BP2 (G3BP stress granule assembly factor 2)
- GLE1 (GLE1 RNA export mediator)
- HHEX (hematopoietically expressed homeobox)
- HNRNPA1 (heterogeneous nuclear ribonucleoprotein A1)
- HNRNPA1L2 (heterogeneous nuclear ribonucleoprotein A1 like 2)
- HNRNPA2B1 (heterogeneous nuclear ribonucleoprotein A2/B1)
- IGF2BP1 (insulin like growth factor 2 mRNA binding protein 1)
- IGF2BP2 (insulin like growth factor 2 mRNA binding protein 2)
- IGF2BP3 (insulin like growth factor 2 mRNA binding protein 3)
- IWS1 (interacts with SUPT6H, CTD assembly factor 1)
- KHSRP (KH-type splicing regulatory protein)
- KIF5C (kinesin family member 5C)
- LRPPRC (leucine rich pentatricopeptide repeat containing)
- MAGOH (mago homolog, exon junction complex subunit)
- MAGOHB (mago homolog B, exon junction complex subunit)
- MCM3AP (minichromosome maintenance complex component 3 associated protein)
- MRPL18 (mitochondrial ribosomal protein L18)
- MVP (major vault protein)
- MX2 (MX dynamin like GTPase 2)
- MYO1C (myosin IC)
- NCBP1 (nuclear cap binding protein subunit 1)
- NCBP2 (nuclear cap binding protein subunit 2)
- NDC1 (NDC1 transmembrane nucleoporin)
- NOL6 (nucleolar protein 6)
- NUP107 (nucleoporin 107)
- NUP133 (nucleoporin 133)
- NUP153 (nucleoporin 153)
- NUP155 (nucleoporin 155)
- NUP160 (nucleoporin 160)
- NUP188 (nucleoporin 188)
- NUP205 (nucleoporin 205)
- NUP210 (nucleoporin 210)
- NUP214 (nucleoporin 214)
- NUP35 (nucleoporin 35)
- NUP37 (nucleoporin 37)
- NUP42 (nucleoporin 42)
- NUP43 (nucleoporin 43)
- NUP50 (nucleoporin 50)
- NUP54 (nucleoporin 54)
- NUP58 (nucleoporin 58)
- NUP62 (nucleoporin 62)
- NUP85 (nucleoporin 85)
- NUP88 (nucleoporin 88)
- NUP93 (nucleoporin 93)
- NUP98 (nucleoporin 98 and 96 precursor)
- NXF1 (nuclear RNA export factor 1)
- NXF3 (nuclear RNA export factor 3)
- NXF5 (nuclear RNA export factor 5)
- NXT1 (nuclear transport factor 2 like export factor 1)
- NXT2 (nuclear transport factor 2 like export factor 2)
- PABPN1 (poly(A) binding protein nuclear 1)
- PHAX (phosphorylated adaptor for RNA export)
- PNPT1 (polyribonucleotide nucleotidyltransferase 1)
- POLDIP3 (DNA polymerase delta interacting protein 3)
- POLR2D (RNA polymerase II subunit D)
- POM121 (POM121 transmembrane nucleoporin)
- QKI (QKI, KH domain containing RNA binding)
- RAE1 (ribonucleic acid export 1)
- RANBP17 (RAN binding protein 17)
- RANBP2 (RAN binding protein 2)
- RBFOX1 (RNA binding fox-1 homolog 1)
- RBM8A (RNA binding motif protein 8A)
- RFTN1 (raftlin, lipid raft linker 1)
- RFTN2 (raftlin family member 2)
- RNPS1 (RNA binding protein with serine rich domain 1)
- RPSA (ribosomal protein SA)
- RTRAF (RNA transcription, translation and transport factor)
- SARNP (SAP domain containing ribonucleoprotein)
- SEC13 (SEC13 homolog, nuclear pore and COPII component)
- SEH1L (SEH1 like nucleoporin)
- SENP2 (SUMO specific peptidase 2)
- SIDT1 (SID1 transmembrane family member 1)
- SIDT2 (SID1 transmembrane family member 2)
- SLBP (stem-loop histone mRNA binding protein)
- SMG1 (SMG1 nonsense mediated mRNA decay associated PI3K related kinase)
- SMG5 (SMG5 nonsense mediated mRNA decay factor)
- SMG6 (SMG6 nonsense mediated mRNA decay factor)
- SMG7 (SMG7 nonsense mediated mRNA decay factor)
- SNUPN (snurportin 1)
- SRRM1 (serine and arginine repetitive matrix 1)
- SRSF1 (serine and arginine rich splicing factor 1)
- SRSF10 (serine and arginine rich splicing factor 10)
- SRSF11 (serine and arginine rich splicing factor 11)
- SRSF2 (serine and arginine rich splicing factor 2)
- SRSF3 (serine and arginine rich splicing factor 3)
- SRSF4 (serine and arginine rich splicing factor 4)
- SRSF5 (serine and arginine rich splicing factor 5)
- SRSF6 (serine and arginine rich splicing factor 6)
- SRSF7 (serine and arginine rich splicing factor 7)
- SRSF9 (serine and arginine rich splicing factor 9)
- SUPT6H (SPT6 homolog, histone chaperone and transcription elongation factor)
- THOC1 (THO complex subunit 1)
- THOC2 (THO complex subunit 2)
- THOC3 (THO complex subunit 3)
- THOC5 (THO complex subunit 5)
- THOC6 (THO complex subunit 6)
- THOC7 (THO complex subunit 7)
- TNKS (tankyrase)
- TPR (translocated promoter region, nuclear basket protein)
- TSC1 (TSC complex subunit 1)
- TST (thiosulfate sulfurtransferase)
- U2AF2 (U2 small nuclear RNA auxiliary factor 2)
- UPF1 (UPF1 RNA helicase and ATPase)
- UPF2 (UPF2 regulator of nonsense mediated mRNA decay)
- UPF3A (UPF3A regulator of nonsense mediated mRNA decay)
- UPF3B (UPF3B regulator of nonsense mediated mRNA decay)
- XPO1 (exportin 1)
- XPO5 (exportin 5)
- XPO7 (exportin 7)
- XPOT (exportin for tRNA)
- ZC3H11A (zinc finger CCCH-type containing 11A)
- ZC3H3 (zinc finger CCCH-type containing 3)

Gene set: rna transport
The directed movement of RNA, ribonucleic acids, into, out of or within a cell, or between cells, by means of some agent such as a transporter or pore. (Gene Ontology, GO_0050658)
Link: http://amigo.geneontology.org/amigo/term/GO:0050658
